Organism: Homo sapiens
Source: Harmonizome dataset CCLE Cell Line Gene Mutation Profiles
Set type: cell line
Association: gene-cell line associations by mutation of gene in cell line
Measurement: gene mutation by hybrid capture sequencing

Genes (92):
CEP43, TTN, RIPK3, MAP3K14, PDE4DIP, NUP133, CARD11, MAML3, NPR1, SMARCA4, SLK, SGK2, TPR, AKAP12, LRP1B, STK25, PGR, FN1, VEGFC, TAL1, ITPR2, ETV1, CHUK, VRK3, CAMK1D,
DGKB, ILK, RBL1, UBE3B, TP63, TNFRSF12A, CLTCL1, TRIP13, NPM1, AKAP9, MECOM, TMEM123, CLK4, LRP6, SEPTIN9, TET2, BCR, SMURF2, ADGRG4, DNAH8, RPL22, DNMT3B, TOX3, PTPRC, PDZRN4,
EPHA6, PIK3R1, TTL, NCAM1, STRADA, BIRC2, MAP3K1, HIF1A, DYRK1A, CDK11B, IL6ST, MYO18B, APC, PIK3C2A, WNK1, CYP1B1, GUCY2C, GRIA3, CAMK1G, URB2, MSH3, MAP3K5, LATS2, KRAS, AAK1,
ASPH, ADAM28, MYLK, PRKCD, CREB3L2, ATM, MMP20, PTCH2, PAX3, DACH1, STARD3, ITGA10, TLR3, CHRNA5, MTOR, KTN1, NR1H2

Set: QGP1
Human pancreatic neuroendocrine tumor cell line. (BRENDA Tissue and Enzyme Source Ontology, BTO_0005500)
